PI3K/AKT/mTOR pathway (PAm pathway)
Therapeutic Target Database, successful target



Drugs by highest clinical status
Approved: Sirolimus (inhibitor)
Phase 1: ON-01210.Na (inhibitor)
Discontinued in Phase 2: Glypromate (modulator)
